Gene set: somatic gonad precursor symmetrical sisters WBPhenotype:0001968
Species: Caenorhabditis elegans
Database: WormEnrichr library Phenotypes WormBase 2018
Set type: genes associated with a phenotype

Genes (10):
cyd-1 lin-17 lit-1 mom-1 pop-1 sys-1 tlp-1 wrm-1 Y48G8AL.15 Y65B4BL.6
